Set: Congenital antithrombin deficiency
Species: Homo sapiens
Database: Enrichr library Rare Diseases AutoRIF ARCHS4 Predictions
Set type: genes associated with a disease
Resource: https://amp.pharm.mssm.edu/geneshot/

Genes (200):
A1BG, A1CF, AADAC, ABCB11, ABCB4, ABCC6, ABCG5, ABCG8, ACOT12, ACOX2, ACSM2A, ACSM2B, ACSM5, ADH1A, ADH1B, ADH1C, ADH4, ADH6, AFM, AGT, AGXT, AGXT2, AKR1C4, ALB, ALDH1L1,
ALDH4A1, AMBP, ANG, ANGPTL3, AOX1, APCS, APOA5, APOC1, APOC2, APOC3, APOC4-APOC2, APOF, APOH, ARG1, ASGR2, BAAT, BHMT, BHMT2, C1S, C2, C3, C3P1, C4A, C4BPA, C5,
C6, C8A, C8B, C9, CES1, CFB, CFH, CFHR1, CFHR2, CFHR3, CFHR4, CFHR5, CFI, CPB2, CPN1, CPN2, CYP2A6, CYP2B6, CYP2C18, CYP2C8, CYP2C9, CYP2D6, CYP2E1, CYP4A11, CYP4A22,
CYP4F2, CYP8B1, DIO1, DMGDH, DPYS, EHHADH, ENTPD5, EPHX1, F11, F12, F13B, F2, F7, F9, FCN2, FETUB, FGA, FGB, FGG, FGL1, FMO3, FMO5, FTCD, G6PC1, GATM,
GBP7, GC, GCKR, GJB1, GLYAT, GLYATL1, GLYCTK, GNMT, GYS2, HABP2, HAO1, HAO2, HGD, HGFAC, HMGCS2, HNF4A, HP, HPD, HPN, HPR, HPX, HRG, HSD17B6, HYAL1, INHBC,
ITIH1, ITIH3, ITIH4, KLKB1, KNG1, LPA, MAOB, MASP2, MAT1A, MBL2, MLXIPL, MST1, MTARC2, MTND4P20, NAT2, NR1H4, NR1I2, ORM1, ORM2, OTC, PAH, PCK1, PCSK6, PGLYRP2, PIPOX,
PLA2G12B, PLG, PLGLB2, PON1, POR, PROC, PRODH2, RBP4, RBP5, RDH16, RGN, RP4-608O15.3, RP5-966M1.6, SAA4, SARDH, SDS, SEC16B, SERPINA1, SERPINA10, SERPINA4, SERPINC1, SERPIND1, SERPINF2, SHMT1, SLC10A1,
SLC22A1, SLC22A7, SLC25A47, SLC27A2, SLC28A1, SLC2A2, SLC38A3, SLCO1B1, SULT2A1, TAT, TDO2, TF, TFR2, TMPRSS6, TMT1A, UGT1A1, UGT1A3, UGT1A4, UGT1A9, UGT2B10, UGT2B15, UGT2B4, UGT2B7, UROC1, VTN
